Cryptophis nigrescens: curated Gene Ontology annotations
Source: UniProt-GOA
Evidence codes: ISS sequence or structural similarity

metalloendopeptidase inhibitor activity (molecular function, GO:0008191)
- Q1W7Q6 (Venom nerve growth factor): enables, ISS

serine-type endopeptidase activity (molecular function, GO:0004252)
- B5G6G5 (Venom prothrombin activator nigrarin-D): enables, ISS

extracellular region (cellular component, GO:0005576)
- B5G6G5: located in, ISS
- Q1W7Q6: located in, ISS
- B5L5N6 (Nigwaprin-b): located in, ISS
- B5G6H1 (Nigwaprin-a): located in, ISS

venom-mediated blood coagulation (biological process, GO:0044469)
- B5G6G5: involved in, ISS in interaction with taxon 9606

venom-mediated disruption of cell wall in another organism (biological process, GO:0044278)
- B5L5N6: involved in, ISS
- B5G6H1: involved in, ISS
